Hyperekplexia
Homo sapiens, Harmonizome dataset DISEASES Text-mining Gene-Disease Association Evidence Scores 2025

Set type: disease
Association: gene-disease associations from automated text-mining of biomedical literature
Measurement: association by text-mining

Genes (266):
GLRA1, SLC6A5, GLRB, ARHGEF9, GPHN, GLRA3, SLC6A2, DPP10, DPP6, SLC6A9, GLRA2, SLC7A10, AMPH, IGLON5, SLC32A1, KCND2, BIN1, GAD2, LGI1, CNTNAP2, DPYSL5, SLC6A8, SLC6A1, HTR3A, SLC6A17,
SLC6A7, PNMA2, SPIN4, NLGN2, PACSIN1, MOCS2, MOCS1, ADAM22, SCN8A, KCNA1, PRRT2, SLC6A14, HAPLN1, SLC6A15, SLC6A3, TSPAN16, LNX2, SCN1A, SDCBP2, SLC12A5, SLC6A12, ZACN, ARHGAP26, CANX, ADAM23,
ASNS, SLC45A1, GLYR1, SEC24B, SGCE, SLC5A6, CLCN1, SLC6A11, CACNA1A, SLC6A4, CHRNB2, BRAT1, SLC6A18, MOCS3, SLC6A19, KCNQ2, SOX1, GRM1, DNER, ARHGAP10, PNKD, LGI2, SUOX, PRKCG, SLC30A3,
GABRA2, GAD1, SEC24D, SLC4A10, SLC6A20, SLC6A13, PLEK2, SCN2A, GABRB3, PLEK, CHRNA4, ATAD1, MCF2, HTR3C, SLC17A5, GRIA4, SLC6A16, GRM5, SLC16A2, SLC7A14, SLC49A3, ADAM28, GABRA1, ADCY5, HOMER3,
SLC10A5, CDC42, SDCBP, ARHGAP28, MED11, PVALB, SLC12A9, SLC17A7, LHFPL4, GRIA1, SLC35A4, LTO1, GRIN2B, LNX1, SLC35H1, ZIC4, DLG4, SLC35E1, SLC36A2, ATP13A5, KCNA3, SLC6A6, SLC35A5, SCN9A, ATP1A2,
SLC44A5, SLC35B3, ATP1A3, KCNA2, GRIA2, GRIN3B, KIAA0513, RABIF, HTR3B, SLC35D2, ARHGAP12, SHANK2, GRID2, LMAN1, SLC35B1, SCN4A, SLC12A2, STXBP1, SLC1A4, CHRNA2, CNTN2, GRIA3, SLC10A4, SLC9A7, CHRNB1,
SLC44A3, SLC52A3, SLC9A9, GRIN2A, NRXN1, FIBIN, SLC15A5, GABRG2, GNAO1, RHOQ, SLC35B4, ABCF3, SLC35D3, CFTR, GABBR2, CEP295NL, ATP13A1, KCNC1, NRXN2, ARHGAP21, PGBD5, ATP2A1, SLC35F1, NOVA2, MED22,
MCHR1, SLC10A6, ATP13A4, SLC9A6, SLC43A1, DPYSL3, BCAN, SLC4A3, SLC38A7, CCDC54, SLC1A2, SLC1A6, KCNQ3, PDXDC1, SEC24C, ARHGAP15, COIL, GRIN1, SYDE1, SLC26A7, TBC1D24, VWA5A, SLC5A7, DEPDC5, SERINC2,
SLC35D1, GRIN2C, TPO, SRR, SLC10A3, SLC19A3, TPM3, KCNMA1, TSEN54, SLC18A3, ADRA1B, NALCN, MIPEP, SPTBN2, SLC9B2, SLC43A3, KCTD17, SLC10A7, TMC2, FNIP2, NLGN4X, SLC12A6, OR51I1, SLC1A3, GOSR2,
LBX1, HTR3E, KLHL11, SLC2A1, PNMA1, MORF4L2, RHBG, DNAH8, MPDZ, ADRA1D, SLC25A12, SLC16A5, SLC17A9, ZNF736, SLC1A1, OR4C16, VASP, EFNB3, ARHGAP29, GFAP, GABRB1, MOG, DLG3, TGM6, SLC50A1,
LHFPL3, SLC30A4, HTR1A, ARHGAP17, RER1, PDE10A, ARHGAP9, SLC17A6, SLC43A2, GOLPH3, DRD2, SLC27A4, SLC52A1, KCTD7, AMT, SLC25A31
